Organism: Rattus norvegicus
Source: Alliance of Genome Resources disease annotations
Evidence codes: IEA electronic annotation

Associated genes (1):
- Rps6ka3 (ribosomal protein S6 kinase A3): implicated via orthology, IEA based on RPS6KA3 (Hsa)

Disease: non-syndromic X-linked intellectual disability 19
A non-syndromic X-linked intellectual disability characterized by mild to moderate intellectual disability that has material basis in hemizygous or heterozygous mutation in the RPS6KA3 gene on chromosome Xp22.12.
Identifier: DOID:0112019
Synonyms: INTELLECTUAL DISABILITY, X-LINKED 19; MRX19; XLID19; X-linked intellectual developmental disorder 19; X-linked mental retardation 19
Parent terms: is a non-syndromic X-linked intellectual disability; is a X-linked dominant disease
